Organism: Homo sapiens
Source: Harmonizome dataset CCLE Cell Line Gene CNV Profiles
Set type: cell line
Association: gene-cell line associations by copy number variation of gene across cell lines
Measurement: copy number variation by microarray

High copy number (403):
MLF1, TRIM3, STAMBPL1, POU6F2, ARHGAP11B, HCG22, ESX1, LOC286437, ZCCHC18, FAM199X, SNORD23, NOP53, SPATA6, NUP62CL, RBM41, DNAAF6, PRPS1, RIPPLY1, CLDN2, TSC22D3, ATG4A, COL4A6, PSMD10, TIMM8A, TAF7L,
DRP2, BEX5, GLA, ARMCX6, ARMCX3, NAP1L3, ARMCX2, ARMCX1, NXF5, CSTF2, HNRNPH2, FAM133A, CENPI, TCEAL2, TCEAL6, ZMAT1, TEX13A, MID2, TEX13B, VSIG1, OR4F21, LOC642236, RADX, PWWP3B, RPA4,
PLP1, GPRASP3, NXF4, ARMCX5-GPRASP2, GPRASP2, ARMCX5, TMSB15A, GPRASP1, TNMD, RPL36A-HNRNPH2, RPL36A, BTK, ARMCX4, NOX1, SYTL4, XRCC6P5, SRPX2, PABPC5, SLC25A53, RNF128, NRK, TBC1D8B, SYPL1, CDHR3, NXF3,
BEX1, LINC00630, RAB40AL, ARL13A, XKRX, TSPAN6, MIR548AN, NAMPT, NAALADL2, MUC21, MUCL3, CCDC71L, SERPINA7, GLRA4, TMEM31, PCDH19, TRMT2B, USP20, DDR1, SFTA2, VARS2, MIR4640, GTF2H4, LOC643486, FHIT,
RPL23AP53, PIK3CG, PRKAR2B, PCDH11X, IGSF9B, MORF4L2-AS1, BEX4, MORF4L2, TCEAL1, TCEAL3, TCEAL4, TMEM35A, TUBB, NRM, PPP1R18, MDC1, TMSB15B, USP25, H2BW2, IER3, FLOT1, LMTK1, FGL2, CCDC146, IL1RAPL2,
TCEAL8, TCEAL5, BEX3, TCEAL7, TCEAL9, BEX2, HLA-E, MRPS18B, PRR3, ABCF1, PPP1R10, MIR877, GNL1, ATAT1, C6orf136, DHX16, GSAP, H2BW1, RAB40A, APTR, RSBN1L, PTPN12, PHTF2, TMEM60, RPL13AP17,
LOC283194, DTX2P1-UPK3BP1-PMS2P11, RNY4, GNAT3, SBDS, TMEM248, LPP-AS2, FLJ42393, ASL, GUSB, LOC493754, VKORC1L1, GTF2IRD1P1, RABGEF1, SNORA22, LINC01005, CCT6A2P, LINC00174, ZNF680, YWHAEP1, ZNF107, LOC641746, CRCP, PMS2P9, STAG3L4,
PMS2P4, INTS4P2, KCTD7, DIAPH2, LOC441242, SEMA3C, B3GLCT, ZNF727, MAGI2-AS3, ZNF138, TPRG1-AS2, ZNF117, ERV3-1, ZNF273, TPRG1, LOC100287704, ZNF679, HGF, CCT6A3P, GNAI1, PMS2P5, STAG3L2, GTF2IRD2, NCF1, MIR3654,
ZNF735, MAGI2-AS2, ZNF92, ZNF736, ZNF733P, LPP, PYDC2, SPDYE7P, GMNC, BUB1, CD36, UTS2B, CASTOR2, NCF1C, GTF2IRD2B, RCC1L, CLDN4, METTL27, ABHD11, BICDL3P, CLDN3, LIMK1, MIR4284, VPS37D, TMEM270,
ELN, NSUN5P2, BCL7B, MLXIPL, TBL2, FZD9, BAZ1B, POM121, EIF4H, MIR590, NOX5, OSTN, LAT2, RFC2, GTF2I, CCDC50, MIR3914-1, MIR3914-2, CCL26, MIR4651, RHBDD2, SNORA14A, CCL24, POR, TMEM120A,
GALNT17, FDPSP2, MDH2, STYXL1, DLG1-AS1, MIR4797, STAG3L3, NCF1B, NAALADL2-AS3, TRIM73, STAG3L1, TRIM74, NSUN5P1, FKBP6, DTX2, STX1A, DNAJC30, BUD23, SPDYE5, POM121C, TMEM207, CLDN16, CLDN1, CLIP2, SNAR-I,
SRRM3, LSG1, FAM43A, MELTF-AS1, SENP5, HSPB1, SSC4D, YWHAG, ZP3, CEP19, PIGX, PAK2, PCLO, PCYT1A, LINC00885, TM4SF19-DYNLT2B, DYNLT2B, TM4SF19, SLC51A, BDH1, ZDHHC19, PMS2P3, GTF2IRD1, DGKG, TRA2B,
TRIM50, FYTTD1, GTF2IRD2P1, NSUN5, ATP13A3-DT, ATP13A3, GP5, LINC00887, CPN2, LRRC15, LOC100507391, IGF2BP2-AS1, UBXN7, RNF168, SMCO1, MELTF, WDR53, HES1, RABGAP1L, ADIPOQ-AS1, NCBP2AS2, NRROS, IL1RAP, NCBP2, PIGZ,
SBDSP1, SEMA3A, P3H2, TPST1, LOC253573, LRCH3, SEMA3E, NMRAL2P, MGC2889, ATP13A5, PLAAT1, RTP4, DNAJB11, MAP3K13, FETUB, AHSG, MIR922, ETV5, IGF2BP2, POMZP3, RTP1, ECT2, CACNA2D1, ADIPOQ, XXYLT1,
LOC647323, DPPA2P3, SPATA16, KNG1, SNORD2, RPL39L, MASP1, NCEH1, SENP2, ST6GAL1, TMEM44-AS1, TMEM44, SERPINI2, TMEM41A, SST, LIPH, RTP2, SLITRK3, RUBCN, EHHADH-AS1, EHHADH, RPL35A, ABCF3, DVL3, AP2M1,
EIF2B5, HTR3E, MIR944, SNORA4, MIR1248, SNORA81, SNORA63, TMEM212, ABCC5-AS1, HTR3D, ABCC5, PARL, GHSR, CRYGS, MCCC1, MAP6D1, DCUN1D1, TBCCD1, PLD1, TNFSF10, ATP11B, SEMA3D, PEX5L, GRM3, ELAPOR2,
TNK2, PDCD10, ZBBX

Low copy number (523):
BPIFC, PSMG4, DEFB131A, ENOSF1, LOC642361, OR11A1, OR12D2, OR12D3, OR14J1, OR5V1, OR10C1, TRIM27, LOC401242, OR2B3, ZNF311, OR2W1, LOC100129636, OR2J3, ZSCAN26, ZKSCAN4, NKAPL, TOB2P1, ZSCAN9, SCAND3, GPX5,
ZSCAN31, ZSCAN12, ZSCAN23, HLA-F, GABBR1, UBD, TRIM31, TRIM40, TRIM10, TRIM15, HLA-G, TRIM26, HCG4, HLA-L, LOC554223, RPP21, POLR1H, PPP1R11, HLA-J, NRN1, MICU3, PGBD1, GALNT13, LINC01096, LINC01097,
NKX3-2, MIR5091, BOD1L1, CPEB2, C1QTNF7, SOX4, NBAT1, ID4, H1-1, BTN3A3, H4C1, H3C1, LINC01012, TRIM38, SLC17A3, PRL, H4C2, SLC17A2, SLC17A1, SLC17A4, H3C2, BTN2A3P, H2BC9, H3C7, H2AC4,
H4C7, H4C6, NRSN1, C6orf62, H2AC2P, ABT1, ZNF322, ALDH5A1, H2BC10, H3C8, TDP2, ACOT13, HDGFL1, BTN3A2, BTN2A2, KAAG1, MRS2, H4C8, LOC285819, BTN1A1, HCG11, HMGN4, LOC100270746, H2BC12, H2AC12,
H2BC11, H2AC11, MIR3143, H4C9, PRSS16, POM121L2, VN1R10P, ZNF184, ZNF391, ZNF204P, OR2B2, H2AC17, H2BC17, H3C12, OR2B6, ZSCAN16, ZKSCAN8, ZSCAN12P1, ZNF165, H4C12, H2AC15, H2BC15, H4C11, H2BC14, H2BC13,
H2AC13, H2AC14, LOC100131289, H3C10, H4C13, H3C11, H2AC16, H1-5, OR2H1, ZKSCAN3, GPX6, NHLRC1, TPMT, ZFAND3, MOG, ZFP57, IFITM4P, LINC01015, SNORD32B, OR2H2, TRIM39, TRIM39-RPP21, RNF39, FAM217A, FAM50B,
PPP1R3G, MIR3691, R3HDM1, PRP4K, HULC, SCARNA27, SLC35B3, EEF1E1, BLOC1S5, EEF1E1-BLOC1S5, PIP5K1P1, SSR1, SNRNP48, RNF182, DSP, NOL7, RANBP9, TBC1D7, SIRT5, LOC100130357, ERVFRD-1, SMIM13, CD83, ECI2, MYBBP1A,
GGT6, SPNS2, MCUR1, CD38, CLRN2, ZBED11, FGFBP2, TAPT1, FGFBP1, MED28, DCAF16, TAPT1-AS1, LAP3, CPEB2-DT, CC2D2A, NCAPG, LINC01085, BST1, HSP90AB2P, RAB28, BMP6, CD24, PELP1, SCGN, H2AC1,
H2BC1, CMAHP, H1-2, KIAA0319, BTN3A1, RIPOR2, GMNN, TUBB2B, LINC01011, LOC100507194, TUBB2A, BPHL, NQO2, HTATSF1P2, RIPK1, MAS1L, KDM1B, RBM24, RNF144B, MIR548A1, KIF13A, DEK, HLA-F-AS1, HCG17, HCG18,
RPP40, RIOK1, TFAP2A, TFAP2A-AS1, MIR5689, LINC00518, TXNDC5, ELOVL2, TMEM14B, MAK, TMEM170B, RREB1, CAGE1, PAK1IP1, TMEM14C, EDN1, TEX56P, H4C3, H1-6, H2BC4, H2AC6, FAM184B, HTRA3, TRMT44, GRPEL1,
FLJ36777, TADA2B, LOC100129931, CFAP184, MIR4454, S100P, LOC93622, BLOC1S4, MRFAP1L1, MRFAP1, JAKMIP1, MIR378D1, KIAA0232, MIR4798, SH3BP2, SLC75A1, ASPNAT, NICOL1, HTT-AS, LOC100133461, LRPAP1, HGFAC, MIR4800, HAUS3, MXD4,
QDPR, ADRA2C, NUP153, FBXL5, MIR943, LOC100129917, MIR548I2, FOXC1, ABCA11P, LINC00240, LY86, ERC1, ATP5ME, MYL5, SLC49A3, H1-3, MIR4645, SERPINB9, MYLIP, MIR4639, SERPINB9P1, SERPINB6, ACOX3, RAB9B, SERPINB1,
FAM8A1, HCG9, GFOD1, HIVEP1, OTOP1, TMEM128, LYAR, LINC00955, GMDS, PRR5-ARHGAP8, HFE, H3C6, H2BC6, H4C4, H2BC8, H2AC8, MIR4274, MIR572, HS3ST1, CRMP1, CRIPAK, TACC3, TMEM129, SLBP, FAM53A,
RNF212, TMED11P, WFS1, MAN2B2, LOC285484, TBC1D14, NOP14, NOP14-AS1, GRK4, DOK7, POLN, ZBTB49, RGS12, LETM1, NELFA, SCARNA22, DRD5, MIR3138, PCGF3, ZNF876P, ZNF141, H1-4, H2BC5, POLR1HASP, GPLD1,
ZNF721, LOC100130872, SPON2, IRF4, GUSBP2, WRNIP1, LINC01600, GMPR, OR2J2, CDYL, PDE6B, H3C4, H2BC7, H2AC7, H4C5, LOC100506207, ZNF732, LINC01587, TNIP2, AFAP1-AS1, ADD1, FAM193A, VPS13D, MSX1, WDR1,
NSD2, PIGG, MAEA, ELOVL2-AS1, ZNF518B, NSG1, FOXQ1, FOXF2, HUS1B, RTL4, DTNBP1, ADTRP, GCM2, SMTNL2, PXDC1, BTN2A1, RNF4, MARCHF3, UVSSA, STX18, UBE2G1, AFAP1, F13A1, FGFR3, MSANTD1,
CYTL1, CAP2, LINC00320, LCORL, CTBP1-DT, LY86-AS1, USP17L6P, USP17L9P, USP17L18, USP17L10, USP17L11, USP17L12, USP17L19, USP17L29, USP17L27, USP17L20, USP17L25, USP17L30, USP17L22, USP17L28, USP17L24, USP17L5, USP17L21, USP17L17, USP17L15,
USP17L13, USP17L26, LYRM4, C6orf52, FAM86EP, HLA-A, LMNB1, CFAP99, FGFRL1, SLC26A1, IDUA, HTT, GAK, H2BC3, H3C3, BTBD9, PSAPL1, LRRC20, FAM227B, E2F3, LOC650293, HMX1, SYCP2L, GCNT2, SH3TC1,
PHACTR1, KSR2, EXOC2, GMDS-DT, KLRC2, CLNK, ZFYVE28, EVC, CERS6, CPLX1, FGF13, MIR3156-3, EVC2, LDB2, PROM1, HLA-DRB5, NEDD9, GPR78, SPNS3, STX18-AS1, TMEM175, DGKQ, MBOAT1, CPZ, SLC22A23,
LOC284344, TBC1D5, SHOC2, ANKRD20A11P, SLC8A1-AS1, ABLIM2, MYLK4, MXI1, GRM8, BTG3, C21orf91-OT1, LINC03147, LRP1B, HSPA13, CTBP1, GPR39, MIRLET7C, MIR99A, MIR125B2, SAMSN1-AS1, LOC388813, TMPRSS15, SGSM3, C21orf91, BLOC1S5-TXNDC5,
RBM11, CXADR, LOC285768, CDKAL1, JARID2, LINC01549, SAMSN1, ABCC13, NRIP1, LIPI, ATXN1, THSD7B, PFKFB3, FAM74A4, ANKRD20A9P, MACROD2-AS1, ZNF595, PIK3C3, SYT4, PSTPIP2, SLC14A1, MAMDC2, ZNF718

Set: KNS62
